Gene list: 500 top upregulated genes for SARS-CoV-2 infection vs. mock from GSE161881
Species: Homo sapiens
Database: Enrichr library COVID-19 Related Gene Sets 2021
Study: GSE161881
Set type: gene sets from coronavirus studies: infection signatures, host interactors and screen hits
Resource: https://maayanlab.cloud/covid19/

Genes (495):
GPR37, EIF2AK3, SPRED1, NOCT, MSL2, CLCF1, ZC3HAV1, LMTK2, CISH, SNIP1, MAP3K14, KPNA4, TRPS1, PPARG, SZT2, RC3H1, ZNF746, ZSCAN20, CCL2, FBXL18, GEM, SEC24A, RGS2, MDM4, HSPA5,
YRDC, GNA13, SLC6A13, URB2, KDM5B, MT-ND4L, ZNF827, GEMIN4, CAMSAP1, MT-ND6, KANSL1, TNFRSF10B, SFSWAP, TBC1D10A, TMCC1, HERPUD1, NFIL3, SPRED2, ZFHX4, PPP1R15A, FLCN, ZNF398, USP42, HBEGF, FOXN2,
TENT4A, SNAPC4, PAXIP1, TLK2, SEMA7A, KLHL21, MTMR10, RUBCN, ALKBH4, DAGLA, NACC1, EGR1, ST3GAL1, UBN1, SACK1G, GADD45B, MARK2, MARS2, ZBTB2, RAB12, IRF1, NOP56, PIM3, SPEN, RAB11FIP5,
AMMECR1L, BHLHE40, GPAT3, USPL1, OTUD1, FZD5, NFKBIA, POLR1E, PPM1D, RAI1, CREBBP, PFKFB3, PAPSS2, RFNG, NXT1, CRAMP1, PCGF2, EHMT1, ARRDC2, FBXW7, PIM1, ATXN7, YTHDF1, MAP2K3, BCL10,
RSAD2, MALSU1, GRAMD1B, BCAR1, SPECC1, DDIT3, FOS, SOX4, GBX2, ZNF2, ZBTB18, PRDM1, IL1A, SDC4, DUSP1, PTBP2, TGFBRAP1, ACVR1, IFIT1, PLEKHH3, DGCR8, ASXL1, YTHDC1, PER2, CLK1,
KLF11, ITPRID2, IFIT3, TBC1D10B, DNAJA3, EPHA2, EIF2AK4, AEN, FRS2, EPC1, NCKAP5L, FBXO11, ETS2, MYC, NEDD9, DDIT4, RASSF3, DHX58, AKAP8L, ABL2, ISG15, BRPF1, FGF5, SLC25A25, DHRS2,
FOSL2, TUFT1, ZBTB24, VEGFA, CRY2, ZZEF1, SOCS3, NFKB2, IRF2BPL, TNFRSF1A, PER1, ZFAND5, SETDB1, SUPV3L1, PPP1R15B, CLCN6, ZSWIM4, PDZD8, CCN1, TSC22D2, ZNF317, TNRC6A, RIC1, SMURF1, SQSTM1,
DIDO1, FOXC1, POGZ, PML, TPT1, TBX2, CDC42EP3, ZNF503, PRAG1, SERPINE1, PHF12, IFFO2, JUND, PPP1R18, GZF1, CCNB1IP1, IFIH1, DUSP5, TXNIP, INTS5, RASAL2, SKIDA1, ZNF408, PLA2G4C, FAM193A,
IP6K3, RNF139, THBS1, PPRC1, STARD13, HS3ST3B1, ZBTB43, DIP2C, RBM15B, HPS6, MIDEAS, BRPF3, B4GALT5, PLAUR, RREB1, SBNO2, UIMC1, DNAJB5, DUSP16, ZFP36L2, TNRC6C, MAST4, RNF111, ARHGEF28, FOXO1,
TRAF1, IFI6, GPATCH8, ZNF778, ARID5B, TET3, FBXO42, ZSWIM6, RIPK4, IRF2BP2, FBXO28, FSTL3, ARID1B, EAF1, S100A4, CEMIP2, AKAP17A, TRMT44, IQCC, EVPL, PALM2AKAP2, MIDN, RUSC2, ZNF764, HERC6,
TGIF2, NCOA6, ERN1, B3GALT6, WDR45B, CLK4, ADAMTS1, JUN, SETD4, CEP85L, EXPH5, NEURL3, SCAF4, DUSP8, EGR2, CXCL10, PLEKHM2, KLHL26, ZC3H4, ZNF335, TENT5B, HES1, TNFAIP3, HEG1, ZNF853,
SERTAD2, SMAD7, KLF6, RNF41, RHOB, ZFY, AFF1, PPP1R3C, PELI1, CDC14A, KMT2B, TAF1D, BAMBI, TRIB1, CCN2, KAT6A, PNRC1, TBX18, SETD5, TANC1, RBM33, MT-ND3, MB21D2, SLC71A1, ZBTB48,
ZNF79, ZNF316, ZNF7, ZNF608, INO80, GMEB2, CNTFR, KLF3, ABTB2, LRIG2, MAP3K8, ZNF74, GGA3, TXLNG, ARHGAP17, STK35, IFI44, IFNL1, MRTFA, ATN1, KDM4C, ZCCHC2, CCNT1, HIVEP2, ZNF574,
PRICKLE2, FOXA1, CXCL11, FOXJ3, NUAK2, NR1D1, FIZ1, GDF15, ZNF142, CERK, TPRN, REV1, EDN1, ZBTB4, RUNX1, ANKRD50, ARID2, DUSP6, PELO, RERE, ZBTB7A, ZBTB21, PLAGL2, SOCS5, PPP1R3B,
SPRY2, ZNRF3, DUSP10, SLC25A33, LSM12, BRD2, MITF, ZNF3, ATF3, HELZ2, ZNF217, ARHGAP23, IFIT2, MDM2, ABCA4, ZSCAN12, DUSP4, REL, DDX60, TRIO, BMP2, ZSCAN25, SAMD4A, PPP4R3A, USP36,
ERRFI1, KLF10, CSNK2A2, KMT2D, CDK12, DCBLD1, TIPARP, ZBTB11, ZNF462, PTPRJ, SLC12A7, GARIN4, CHD2, LDLR, CAMTA1, FRMD6, HMGXB3, KCNJ8, RHOBTB2, NUP98, PPFIA1, SHROOM4, DYRK1A, MTF1, N4BP1,
AXIN1, ZKSCAN5, ARID3B, PTH1R, IREB2, MT-CO3, MED9, ARID1A, PPP2R2D, NOTCH1, ELL2, MYO10, FNIP2, ADNP2, FNBP4, NFKBIZ, CNOT4, RAD54L2, MAP3K4, UBIAD1, ZNF823, GADD45A, PLK2, PDE4B, CSRNP1,
OAS1, IER5, ZCCHC14, MIER2, PARD6B, SSH2, IER3, ZFP36, PLEKHA4, RGS3, LIF, DMWD, TET2, NHSL1, MARK4, OASL, JUNB, NUAK1, SH3BP4, FEM1C, KDM6B, BICRA, OGFR, ANKRD17, MICALL2,
PTPN14, ZSCAN29, WSB1, GATAD2B, ARAP2, KMT2C, CREB1, CCNL1, COG3, EIF1B, ZNF500, ARRDC3, AGO2, ZNF592, MLLT10, ABL1, SKI, IER2, IL11, RNF169, MARCHF9, FHOD3, ZDHHC8, UBN2, AMOTL2,
PDGFB, FAM193B, PRKAG2, TNFRSF1B, SACK1H, MAP3K1, PLEKHG3, CHD7, KLHL15, TOP3B, AGO3, SH2B3, URB1, REXO1, HS3ST1, NFKBIE, UTP15, LAMA5, CCL5, MEF2D
